Organism: Mus musculus
Source: Gene Ontology annotations
Aspect: biological process
Evidence codes: IDA direct assay; IEA electronic annotation; ISO sequence orthology

Genes annotated directly (1):
- Sepsecs (Sep (O-phosphoserine) tRNA:Sec (selenocysteine) tRNA synthase): involved in, IDA PMID:17194211; IEA; ISO

GO term: conversion of seryl-tRNAsec to selenocys-tRNAsec
The modification process that results in the conversion of serine, carried by a specialized tRNA(ser) (which can read a UGA anticodon), to selenocysteine.
Identifier: GO:0001717
Parent terms: is a charged-tRNA amino acid modification
